Organism: Mus musculus
Source: DIANA-TarBase v9

Targets supported by HITS-CLIP (3):
Klf5, Lrrcc1, Yme1l1

microRNA: mmu-miR-875-3p
